Organism: Rattus norvegicus
Source: Alliance of Genome Resources disease annotations
Evidence codes: IEA electronic annotation

Associated genes (1):
- Nphp4 (nephrocystin 4): implicated via orthology, IEA based on NPHP4 (Hsa), Nphp4 (Mmu)

Disease: nephronophthisis 4
A nephronophthisis that has material basis in mutation in the NPHP4 gene on chromosome 1p36.31.
Identifier: DOID:0111115
Synonyms: juvenile nephronophthisis 4; NPHP4
Parent terms: is a nephronophthisis
